SH4
Homo sapiens, Harmonizome dataset CCLE Cell Line Gene Mutation Profiles

Set type: cell line
Association: gene-cell line associations by mutation of gene in cell line
Measurement: gene mutation by hybrid capture sequencing

Genes (103):
NPR1 AKAP9 CAMK2A HSP90B1 POU5F1B MAF RPS6KL1 PRKG1 CLTCL1 INSRR NCAM1 CDKN2C CASP8 AAK1 VPS13B GRIN2B PRKDC TP63 GRK6 NEK3 IRS2 FN1 GRIA3 GMPS NLRP3
NFKB1 TTN NR1H2 ITPR2 ADAMTS18 AKAP12 ACVRL1 BRAF TFRC RBPJ BCL9 SPTAN1 URB2 KLK7 TUFT1 NCOA2 FFAR2 MECOM CREB3L2 LRP2 MAP3K14 VEGFC RAD50 EP300 MAPK14
RPS6KA5 PAX3 VEGFA ROBO2 PCDH15 ROBO1 ADAM28 GUCY2C FMO4 ULK1 OBSCN ILK MRTFA PTPRC PIK3C2A MAML3 STK31 ASTN1 CDK11B MCL1 PDE4DIP PXK CPAMD8 ALPK2 BLK
BCL11A PKN2 MAPK10 ADAM17 MARK2 EPHA6 HIF1A MIEN1 CHRNB4 COQ8A FGFR3 NFIA MYLK ADGRG4 CAMK4 AURKC HNF1A ACACA PIK3C2G OR4E2 MAP2K6 STAT1 RAP1GDS1 TRPM6 CEP43
EWSR1 MAP3K1 TNK2
